# PMC10322841-41598 2023 38117 MOESM7 ESM.pdf-6-CSNK1D CSNK1D

Organism: Homo sapiens
Source: Enrichr library Rummagene kinases
Set type: gene sets mined from supplementary tables of open-access papers
Resource: https://rummagene.com/

Genes (46):
CSRP1 CST3 CST5 CSTF2 CSTF3 CTHRC1 CTIF CTPS1 CTSL CTSV CYBRD1 CYC1 CYP27B1 CYP4B1 CYS1 DACT3 DAP3 DARS2 DAZAP1 DBF4 DCAF13 DDX11 DDX11L8 DDX12P DDX27
DDX39A DDX55 DDX56 DEPDC1 DEPDC1B DES DHFR DHFR2 DHX33 DIAPH3 DISP1 DIXDC1 DKC1 DLGAP5 DNA2 DNAJB11 DNAJC9 DNMT1 DONSON DPEP2 DPH2

Study: PMC10322841
